Organism: Mus musculus
Source: miEAA, GO Annotations indirect mature

microRNAs (16):
mmu-miR-1903, mmu-miR-207, mmu-miR-24-3p, mmu-miR-329-3p, mmu-miR-340-5p, mmu-miR-345-3p, mmu-miR-3473c, mmu-miR-362-3p, mmu-miR-362-5p, mmu-miR-466f-3p, mmu-miR-466q, mmu-miR-467f, mmu-miR-667-3p, mmu-miR-669c-3p, mmu-miR-669d-5p, mmu-miR-758-3p

microRNA set: regulation of kinase activity (GO:0043549)
